Relations of Homo sapiens ADGRG3 in curated interaction databases, through Pathway Commons

ADGRG3 interacts with ATP6V0B (IntAct/BioGRID) [PMID 32296183]; C3orf52 (IntAct/BioGRID) [PMID 32296183]; C4orf3 (IntAct/BioGRID) [PMID 32296183]; CTXN3 (IntAct/BioGRID) [PMID 32296183]; GIMAP5 (IntAct/BioGRID) [PMID 32296183]; LHFPL5 (IntAct/BioGRID) [PMID 32296183]; PLP1 (IntAct/BioGRID) [PMID 32296183]; RPRM (IntAct/BioGRID) [PMID 32296183]; SEC22A (IntAct/BioGRID) [PMID 32296183]; TEX264 (IntAct/BioGRID) [PMID 32296183]; UPK2 (IntAct/BioGRID) [PMID 32296183]; VSTM1 (IntAct/BioGRID) [PMID 32296183].